abnormality of t cells
Homo sapiens, Harmonizome dataset HPO Gene-Disease Associations

An abnormality of T cells. (Human Phenotype Ontology, HP_0002843)

Link: http://compbio.charite.de/hpoweb/showterm?id=HP:0002843
Set type: phenotype
Association: gene-phenotype associations by mapping disease genes to disease phenotypes
Measurement: association by data aggregation

Genes (36):
RFXANK UMPS RAB27A AK2 CD247 CASP10 FAS RFXAP PTPRC RAG2 SLC39A4 CASP8 PNP MAGT1 RFX5 CIITA TNFRSF13B WAS TBX1 CD8A EPG5 SMARCAL1 RAG1 FASLG IL2RA
JAK3 NBN ATM ACP5 ICOS DNMT3B WIPF1 COG6 IL7R IL2RG CD40LG
